Relations of Homo sapiens KCMF1 in MSigDB transcription factor motif sets, through Pathway Commons

KCMF1 has its expression controlled by FOXA1; FOXO4; LEF1; MAX; MYC; SP3.